Transcription factor: MAFB (MAF bZIP transcription factor B)
Species: Homo sapiens
Database: ChEA3 tissue library, circulatory
Content: genes co-expressed with the factor in samples of this tissue

Co-expressed genes (300):
PIK3R3 GUCY1A1 GUCY1B1 APLNR ZFP36L1 BORCS7 DLL1 CDKN1C MYLIP LRMDA ARL5B RNASE1 ARL4A ERO1B FCGR2B SLCO2A1 SLC40A1 LCP2 ACKR4 OLFML2A C1orf162 MS4A4A CD72 FCHO2 HSPA2
SAV1 C1QA RAB27A NOS1 AUTS2 TLR5 RNASE6 BTK KCTD12 C1QB LYN RP4-706A16.3 SLAMF8 HS3ST1 PCMTD1 RUNX1T1 GGTA1P ZNF43 RTN4RL1 LCORL HLA-DMB PLPP5 ACKR3 CRTAC1 AQP5
ZNF706 IL6R LRRC69 PPM1D RNF130 GDF3 IL2RA KCNN3 SLC25A53 IGSF6 SNX10 FTLP3 NCF2 NCF4 FOLR2 CTSS RALGAPA2 GJA4 C1QC IL10RA CD74 PLA2G7 CYYR1 NPPC CD53
CMKLR1 CPE NPL ZNF781 IL15 ZNF423 ANAPC16 LPAR6 RNF13 GATA3 HES1 ZMYM5 PIK3C2B MAN1C1 MRPS36P1 TBXAS1 C3orf86P SYK ASS1P11 EPB41L4A NREP AC016894.1 THEMIS FCGR2A CD84
CD300LF NFIB ZNF467 FCER1G AEBP2 N4BP2L1 KMO SERF1A CREBRF ZNF253 EIF1P2 SEC63P1 TRDC PELI1 CLIC2 ADAP2 LONRF3 CCDC152 SPP1 TTC28 RPL29P3 HLA-DMA JAML CAMTA1 AR
SLAMF7 PLTP HLA-DOA SGK3 TMEM170A CCR1 LAMTOR5P1 WASL MNDA CA2 LRRC28 CCL18 FXYD6 KAT2B SSTR2 YTHDC2 RCSD1 VNN1 MAF SATB1 UBBP4 FOXP1 GNLY VSIG4 APCDD1
CD28 GEM RP11-368J21.3 ZNF136 HEY1 MOGAT1 MTRNR2L4 NRBF2P3 ADAMDEC1 HK3 FOS LILRB4 TYROBP APBB1IP CDH23 BKGD CD80 APOC1 CCNI RP11-686D22.10 PRDM1 AC016739.2 OTOA ITGAM TDO2
STOM CYP7B1 INIP PLVAP ENTPD1 FOXC1 LRRC4 RP11-745O10.4 LINGO1 FTLP2 TMIGD3 CALHM6 CEP68 RP11-475C16.1 SFRP2 HLA-DPB1 ZNF630 H3-3A ITGB2 SDS SNX20 RAB3C P2RX7 CLDND1 TSHZ1
RP11-12A2.1 RP11-159H3.1 AIF1 LCP1 SCAF11 OSM CNOT4 HLA-DRB7 ELK3 CCL3L1 ALG13 GNRHR2 MAP3K8 BTG2 RP11-251G23.2 CD83 MAP3K1 HIGD1B TXNP3 ZNF506 ZNF708 FTL NAA16 EPAS1 CTD-2287O16.1
SLC26A7 MTCYBP4 LY86 MMP9 GPBP1 HES5 CYP27A1 GRAMD1B SPINK9 CROT RPL13P12 ARMCX7P ELMO1 PCDH17 ALOX5 MBTD1 ADGRL1 RP11-294J22.5 UNCX RP11-183G22.1 TRAV6 PYHIN1 TNFSF14 RPL26P31 GCA
ZBED3 MTCO2P2 NACA3P AQP1 XCL2 ST18 CD300LB CLEC10A MMP28 ARHGAP28 DPYS ARID4A RP11-758G22.1 REL EAF2 AP000281.1 COL23A1 RP11-361A23.2 ADA2 ZFP36L2 SLAMF6 ARC BPTF HSPE1P1 NFKBIA
IL2RG HCAR3 ZFP14 RP11-188I24.1 BRD10 MTND5P2 EMCN GDPD5 HYPK AQP3 RPS15AP5 FTLP5 ZNHIT1P1 CLEC3B RP11-217O12.1 CLK1 AFF1 AC109638.1 PDCD4 EPC1 RPL21P75 DCP2 ATRX TSC22D1 EVI2B
